# neuromuscular junction development (GO:0007528)

Organism: Caenorhabditis elegans
Source: WormEnrichr library Coexpression Predicted GO Biological Process 2018
Set type: genes predicted for the term from their co-expression with genes already linked to it

Genes (200):
aat-5, abts-3, acr-8, acy-1, acy-2, acy-3, aex-3, amt-3, apa-2, atgp-1, avr-14, B0198.3, bug-1, cab-1, cal-4, camt-1, ccb-1, cccp-1, cdk-14, cdka-1, ceh-24, cfi-1, cgef-1, cha-1, che-12,
che-3, ckk-1, ckr-2, clip-1, cmk-1, cpna-5, daf-19, daf-3, daf-37, daf-5, deb-1, dep-1, dgk-1, dlk-1, dop-2, dop-5, dre-1, dyc-1, dyn-1, dys-1, eat-4, efn-2, egl-10, egl-15, egl-19,
egl-2, egl-30, egl-8, exc-5, exc-7, F10E7.9, F21D12.3, F43B10.1, feh-1, fmi-1, frm-3, gar-1, gar-2, gar-3, gbb-1, gbb-2, gcy-22, glc-3, glr-1, gpa-7, gpcp-1, grk-2, hda-4, hif-1, hlh-30,
ida-1, jac-1, jmjd-3.1, jnk-1, jph-1, kcc-2, kin-1, kin-2, kin-29, klc-2, lad-2, ldb-1, lgc-39, lgc-46, lgc-50, lgc-55, lgc-56, lin-14, lin-2, lin-59, lrch-1, lron-14, M03C11.1, madd-2, madd-4,
magi-1, mapk-15, marc-5, mec-1, mgl-3, mig-10, mlk-1, nca-2, ncx-4, nhr-3, nlg-1, npr-3, olrn-1, pag-3, pde-1, pde-4, pdfr-1, plc-1, plx-2, pry-1, ptl-1, ptp-3, qui-1, rab-3, rbf-1,
rimb-1, rpm-1, rrc-1, sad-1, sem-4, set-30, shn-1, slo-1, slo-2, slt-1, sma-9, sng-1, snt-4, soc-2, sol-1, spc-1, stn-1, sup-12, sup-37, svh-5, syd-1, syd-2, syg-1, syg-2, tag-180,
tax-6, tbc-16, tmc-1, toca-1, tom-1, tpa-1, trk-1, trp-2, twk-17, twk-39, twnk-1, tyra-3, ubc-17, uig-1, unc-10, unc-103, unc-104, unc-115, unc-13, unc-14, unc-16, unc-18, unc-2, unc-31, unc-36,
unc-41, unc-43, unc-44, unc-49, unc-51, unc-53, unc-58, unc-6, unc-64, unc-68, unc-7, unc-70, unc-73, unc-77, unc-79, unc-80, unc-82, unc-83, unc-86, unc-9, Y67D8C.9, zag-1, ZC190.4, zfh-2, zoo-1
